microRNA set: Marek Disease
Species: Homo sapiens
Database: miEAA, MNDR precursor

microRNAs (141):
hsa-let-7a-1, hsa-let-7a-2, hsa-let-7a-3, hsa-let-7f-1, hsa-let-7f-2, hsa-mir-1-1, hsa-mir-1-2, hsa-mir-101-1, hsa-mir-101-2, hsa-mir-103a-1, hsa-mir-103a-2, hsa-mir-103b-1, hsa-mir-103b-2, hsa-mir-105-1, hsa-mir-105-2, hsa-mir-1184-1, hsa-mir-1233-1, hsa-mir-1233-2, hsa-mir-124-1, hsa-mir-124-2, hsa-mir-124-3, hsa-mir-125b-1, hsa-mir-125b-2, hsa-mir-128-1, hsa-mir-128-2,
hsa-mir-1285-1, hsa-mir-1285-2, hsa-mir-129-1, hsa-mir-129-2, hsa-mir-1302-1, hsa-mir-1302-2, hsa-mir-1302-3, hsa-mir-1302-4, hsa-mir-1302-5, hsa-mir-1302-6, hsa-mir-1302-7, hsa-mir-1302-8, hsa-mir-133a-1, hsa-mir-133a-2, hsa-mir-135a-1, hsa-mir-135a-2, hsa-mir-138-1, hsa-mir-138-2, hsa-mir-151a, hsa-mir-153-1, hsa-mir-153-2, hsa-mir-16-1, hsa-mir-16-2, hsa-mir-181a-1, hsa-mir-181a-2,
hsa-mir-181b-1, hsa-mir-181b-2, hsa-mir-194-1, hsa-mir-194-2, hsa-mir-196a-1, hsa-mir-196a-2, hsa-mir-1972-1, hsa-mir-199a-1, hsa-mir-199a-2, hsa-mir-19b-1, hsa-mir-19b-2, hsa-mir-203a, hsa-mir-218-1, hsa-mir-218-2, hsa-mir-24-1, hsa-mir-24-2, hsa-mir-26a-1, hsa-mir-26a-2, hsa-mir-29b-1, hsa-mir-29b-2, hsa-mir-30c-1, hsa-mir-30c-2, hsa-mir-3130-1, hsa-mir-3130-2, hsa-mir-3179-1,
hsa-mir-3179-2, hsa-mir-3179-3, hsa-mir-320b-1, hsa-mir-320b-2, hsa-mir-320c-1, hsa-mir-320c-2, hsa-mir-320d-1, hsa-mir-320d-2, hsa-mir-329-1, hsa-mir-329-2, hsa-mir-371a, hsa-mir-376a-1, hsa-mir-376a-2, hsa-mir-378d-1, hsa-mir-378d-2, hsa-mir-450a-1, hsa-mir-450a-2, hsa-mir-451a, hsa-mir-486-1, hsa-mir-509-1, hsa-mir-509-2, hsa-mir-509-3, hsa-mir-512-1, hsa-mir-512-2, hsa-mir-513a-1,
hsa-mir-513a-2, hsa-mir-514a-1, hsa-mir-514a-2, hsa-mir-514a-3, hsa-mir-515-1, hsa-mir-515-2, hsa-mir-516a-1, hsa-mir-516a-2, hsa-mir-516b-1, hsa-mir-516b-2, hsa-mir-518a-1, hsa-mir-518a-2, hsa-mir-519a-1, hsa-mir-519a-2, hsa-mir-521-1, hsa-mir-521-2, hsa-mir-526a-1, hsa-mir-526a-2, hsa-mir-548a-1, hsa-mir-548a-2, hsa-mir-548a-3, hsa-mir-548d-1, hsa-mir-548d-2, hsa-mir-550a-1, hsa-mir-550a-2,
hsa-mir-550a-3, hsa-mir-550b-1, hsa-mir-550b-2, hsa-mir-663a, hsa-mir-664a, hsa-mir-7-1, hsa-mir-7-2, hsa-mir-7-3, hsa-mir-9-1, hsa-mir-9-2, hsa-mir-9-3, hsa-mir-92a-1, hsa-mir-92a-2, hsa-mir-941-1, hsa-mir-941-3, hsa-mir-941-4
